Organism: Homo sapiens
Source: Enrichr library BioPlex 2017
Set type: proteins that physically interact with the named protein or belong to its complex
Resource: http://bioplex.hms.harvard.edu/

Genes (18):
ACTA2, ACTB, AMY1C, BPIFA2, CARNMT1, CST1, CST4, CST5, GSN, IGHA1, IKBIP, JCHAIN, LIMA1, PCDHGA5, PIGR, TMOD1, TMOD2, ZG16B

Gene list: PLEKHG6
